Organism: Homo sapiens
Source: miEAA, miRPathDB Reactome mature

microRNAs (21):
hsa-miR-125b-5p, hsa-miR-1268a, hsa-miR-1269a, hsa-miR-1269b, hsa-miR-155-5p, hsa-miR-181b-5p, hsa-miR-193b-3p, hsa-miR-200b-3p, hsa-miR-200c-3p, hsa-miR-22-3p, hsa-miR-2681-5p, hsa-miR-27a-3p, hsa-miR-3120-3p, hsa-miR-335-5p, hsa-miR-33a-5p, hsa-miR-3692-3p, hsa-miR-429, hsa-miR-4515, hsa-miR-4734, hsa-miR-520g-5p, hsa-miR-92a-3p

microRNA set: Regulation of cholesterol biosynthesis by SREBP (SREBF)
